ZBED1 (zinc finger BED-type containing 1)
Homo sapiens, ChEA3 tissue library, osteoblast

Content: genes co-expressed with the factor in samples of this tissue

Co-expressed genes (300):
MID1IP1, FAM53B, RBM15B, ZNF324B, ASB13, TRIM35, ZNF746, SLC35F6, IRS1, THRAP3, CTDP1, HERC2, CTBP1, SOCS3, MEIS3P1, HDAC5, DUSP10, ZNF516, CLIP2, FANCF, SH3PXD2B, TBC1D16, KPNA6, ARID1B, BRF1,
HPS6, GCN1, JRK, TXLNA, DGCR2, USP31, RCC1L, SLC66A2, USP51, PLEKHM2, SBF1, AP5B1, NDN, AC023908.1, TBC1D14, JAK1, RREB1, ST3GAL1, LETM1, MTMR4, TIGD2, CPLANE2, KIAA0513, LARP1, SND1,
FOXO3B, ZNF324, ANKRD27, ZNF407, FOXK1, RP11-458D21.5, SLC43A1, ALKBH4, PPP1R3D, AC090094.1, ISM1, WDR81, LBH, TCF4, RAP2B, TMEM250, CHD4, RP11-288H12.3, KITLG, EHD3, ABCC4, MED13L, RIOX1, ZNF646, POR,
TSNARE1, PDXK, FAAP100, ZNF526, KAT14, COPG1, PI4KA, FBXO31, ZZEF1, CARMIL1, RPTOR, PPP1R9B, HCFC1, FHIP1A, AR, DNM1P47, GOLGA3, ID3, SMCR8, EEPD1, DNAJC14, GRAMD4, OSBPL5, INSYN2A, TWIST1,
MSL2, RP11-598P20.3, RHOBTB1, CCDC149, MTOR, ATOH8, RP11-449H3.3, GLTPD2, CC2D1B, TMEM119, ZNF792, VPS18, ZDHHC7, ZFP64, PTPN13, NUTM2B, PTPRS, RELL1, ZSCAN25, ADAMTS9, ARHGEF11, TCAF1P1, ZFP91-CNTF, THSD7A, UTP20,
TPST1, UBE4B, RXRA, RAF1P1, PTPRU, COL6A2, HDLBP, FBXO21, PHRF1, KANSL1, PELI2, SH3BP4, PCNX3, ARMC5, FRRS1, RBM19, DOLK, DLG5, INTS1, RETREG2, DIP2C, C4BPAP2, COL6A1, LAMA4, PCDH18,
INSR, CALHM2, KLF13, TLN2, IL1R1, FBXL14, FBH1, SLC39A11, TCF20, PPP1R26, MGA, UAP1L1, ZNF710, YIPF2, AKR1E2, GUSBP9, DEPDC5, APC2, BMP2K, URB1, NBPF25P, DIAPH2, SLIT2, TNC, GJD3,
CRELD2, CYP2T1P, TNPO3, BANP, TUSC1, FUT8, RP11-28O3.1, STAT5A, EVC2, MTR, FRAT1, SPATA13, TMEM185B, GNL3L, NF2, PEPD, AMFR, RPL7P11, SCAP, PPARA, COL1A2, ADCY3, APPL2, ITPKB, EMILIN1,
MBNL3, TBC1D9, FRMD8, PWWP2B, TGFBR3, GPR176, AGFG2, NCS1, RNF216, RP11-467J12.3, RP11-572F4.1, MMP17, RP11-154D3.1, CLDN23, PDIA4, LRP3, BRD1, H3-7, RLIMP1, LCMT2, KIAA1614, DOCK1, AP3D1, RP11-574F21.3, DOCK11,
TMX2P1, ABCA5, CASTOR2, EXTL3, MFHAS1, COL6A3, HERC1, RP11-98J23.2, NCK2, ZNRF3, PDZRN3, NINL, ZNF75BP, SBNO2, B3GNT9, TADA2B, RASA3, COPA, FSCN1, HIRA, GPR161, SURF4, MAPK6P3, MRC2, AKT1,
EGLN2, CENPBD2P, NUDT18, MMP15, ZNF236, TATDN2P2, CYREN, ZXDA, PLXNC1, ZFYVE26, PHF2, C6orf47, LMNA, CTTN, TRIM17, NPC1, INO80, CLUHP3, SV2A, SLCO3A1, CYP7B1, LARGE1, SLC39A14, CEND1, DAB2IP,
AP2A1, ALDH3B1, RGS12, RUNX1T1, ZCCHC14, EHMT1, CYB561, CADPS2, PTK7, RETREG3, KCNS3, ZC3H4, PRMT6, BRPF1, PSMD10P3, FNIP1, RP11-307N16.6, STXBP5, DIDO1, MYO9B, RBBP5, GUSBP4, ZNF618, CISH, SCN1B
